Organism: Candidozyma auris
Source: Gene Ontology annotations
Aspect: biological process
Evidence codes: IEA electronic annotation

Genes annotated directly (1):
- B9J08_003814: acts upstream of or within, IEA

GO term: positive regulation of heterochromatin formation
Any process that activates or increases the frequency, rate or extent of heterochromatin formation.
Identifier: GO:0031453
Synonyms: positive regulation of heterochromatin assembly; up regulation of heterochromatin formation; up-regulation of heterochromatin formation; upregulation of heterochromatin formation
Parent terms: is a regulation of heterochromatin formation; is a positive regulation of cellular component biogenesis; is a positive regulation of heterochromatin organization
Regulates: positively regulates heterochromatin formation
